Organism: Homo sapiens
Source: miEAA, GO Annotations indirect mature

microRNAs (198):
hsa-miR-4789-3p, hsa-miR-18b-5p, hsa-miR-466, hsa-miR-129-5p, hsa-miR-548ar-3p, hsa-miR-6730-3p, hsa-miR-210-5p, hsa-miR-622, hsa-miR-8485, hsa-miR-363-3p, hsa-miR-29c-3p, hsa-miR-642a-3p, hsa-miR-539-3p, hsa-miR-1179, hsa-miR-1185-2-3p, hsa-miR-32-5p, hsa-miR-3171, hsa-miR-10b-5p, hsa-miR-7848-3p, hsa-miR-1468-3p, hsa-miR-3658, hsa-miR-649, hsa-miR-4330, hsa-miR-483-3p, hsa-miR-2054,
hsa-miR-4725-5p, hsa-miR-1913, hsa-miR-548az-3p, hsa-miR-5007-3p, hsa-miR-4735-3p, hsa-miR-33b-5p, hsa-miR-32-3p, hsa-miR-33b-3p, hsa-miR-1267, hsa-miR-29b-3p, hsa-miR-302a-5p, hsa-miR-101-3p, hsa-miR-6734-3p, hsa-miR-1185-1-3p, hsa-miR-4538, hsa-miR-9500, hsa-miR-548av-3p, hsa-miR-548a-3p, hsa-miR-106a-5p, hsa-miR-4786-3p, hsa-miR-22-3p, hsa-miR-379-3p, hsa-miR-186-5p, hsa-miR-210-3p, hsa-miR-3924,
hsa-miR-155-5p, hsa-miR-4635, hsa-miR-6765-3p, hsa-let-7a-3p, hsa-miR-4690-3p, hsa-miR-335-3p, hsa-miR-603, hsa-miR-6748-5p, hsa-miR-542-3p, hsa-miR-4453, hsa-miR-18a-5p, hsa-miR-942-5p, hsa-miR-3613-5p, hsa-miR-621, hsa-miR-1246, hsa-miR-548x-5p, hsa-miR-8068, hsa-miR-374a-5p, hsa-miR-8086, hsa-miR-342-3p, hsa-miR-767-5p, hsa-miR-1290, hsa-miR-548o-3p, hsa-miR-3619-5p, hsa-miR-4698,
hsa-miR-134-3p, hsa-miR-4504, hsa-miR-6793-5p, hsa-miR-20a-5p, hsa-miR-504-5p, hsa-miR-519e-3p, hsa-miR-2053, hsa-miR-154-3p, hsa-miR-30b-3p, hsa-miR-183-5p, hsa-miR-367-3p, hsa-miR-873-5p, hsa-let-7f-2-3p, hsa-miR-670-3p, hsa-miR-19b-3p, hsa-miR-4641, hsa-miR-656-3p, hsa-miR-548f-5p, hsa-miR-4734, hsa-miR-190a-3p, hsa-miR-642b-3p, hsa-miR-1323, hsa-miR-526b-3p, hsa-miR-548aw, hsa-miR-519d-3p,
hsa-miR-876-5p, hsa-miR-4781-3p, hsa-miR-3622a-3p, hsa-miR-6510-5p, hsa-miR-8073, hsa-miR-515-3p, hsa-miR-6740-3p, hsa-miR-2113, hsa-miR-4714-3p, hsa-miR-98-3p, hsa-miR-5010-3p, hsa-miR-1277-5p, hsa-miR-6792-5p, hsa-miR-1277-3p, hsa-miR-4666a-3p, hsa-miR-758-3p, hsa-miR-7703, hsa-miR-377-3p, hsa-miR-20b-5p, hsa-miR-449c-3p, hsa-miR-4536-5p, hsa-miR-4668-5p, hsa-miR-548aj-5p, hsa-miR-485-3p, hsa-miR-92a-3p,
hsa-miR-19a-3p, hsa-miR-3133, hsa-let-7f-1-3p, hsa-miR-24-3p, hsa-miR-29b-2-5p, hsa-miR-3667-3p, hsa-miR-1236-3p, hsa-miR-4749-3p, hsa-miR-153-5p, hsa-miR-6759-5p, hsa-miR-218-5p, hsa-miR-3121-5p, hsa-miR-106b-5p, hsa-miR-335-5p, hsa-let-7b-3p, hsa-miR-215-5p, hsa-miR-10b-3p, hsa-miR-761, hsa-miR-1250-3p, hsa-miR-3611, hsa-miR-3621, hsa-miR-548e-3p, hsa-miR-17-5p, hsa-miR-506-5p, hsa-miR-324-3p,
hsa-miR-4775, hsa-miR-7109-3p, hsa-miR-137-3p, hsa-miR-1-5p, hsa-miR-93-5p, hsa-miR-100-5p, hsa-miR-92b-3p, hsa-miR-5685, hsa-miR-4643, hsa-miR-5011-5p, hsa-miR-487a-3p, hsa-miR-3167, hsa-miR-26b-5p, hsa-miR-381-3p, hsa-miR-548f-3p, hsa-miR-148b-3p, hsa-miR-627-5p, hsa-miR-127-5p, hsa-miR-7843-3p, hsa-miR-3622b-3p, hsa-miR-10a-5p, hsa-miR-888-3p, hsa-miR-624-3p, hsa-miR-6823-5p, hsa-miR-8081,
hsa-miR-548g-5p, hsa-miR-6516-3p, hsa-miR-937-5p, hsa-miR-300, hsa-miR-25-3p, hsa-miR-103a-3p, hsa-miR-4503, hsa-miR-509-3p, hsa-miR-192-5p, hsa-miR-4750-3p, hsa-miR-144-3p, hsa-miR-193b-3p, hsa-miR-374b-5p, hsa-miR-107, hsa-miR-3662, hsa-miR-214-3p, hsa-miR-5580-3p, hsa-miR-29a-3p, hsa-miR-8076, hsa-miR-6870-3p, hsa-miR-3646, hsa-miR-4325, hsa-miR-6768-5p

microRNA set: cellular response to sterol (GO:0036315)
